Organism: Homo sapiens
Source: MSigDB 2026.2.Hs, GO biological process

Members (40):
AKTIP BMP4 CLN5 DDX11 DPH3 DTX3L EDF1 EGF FOXC1 GATA3 GPSM1 GSK3B GTF2B H1-0 HES1 HMGB1 IDE IGF1 KDM4D MED25 MMP9 NIBAN2 NVL PARP9 PLAUR
POU4F1 POU4F2 PYHIN1 RAPGEF2 RARA RB1 RIPOR1 RIPOR2 SIRT2 SKI SUMO4 TRIM21 TRIM6 TXN USP9X

Gene set: GOBP_POSITIVE_REGULATION_OF_BINDING
positive regulation of binding
Exact source: GO:0051099
